Collectionism
Homo sapiens, Human Phenotype Ontology gene annotations

Excessive or pathological tendency to save and collect possessions.

Identifier: HP:0030212
Synonyms: Collecting; Compulsive hoarding; Hoarding
Parent terms: is a Compulsive behaviors

Genes with this phenotype in their diseases (10):
- TREM2 (triggering receptor expressed on myeloid cells 2): Behavioral variant of frontotemporal dementia (ORPHA:275864, frequent)
- MAPT (microtubule associated protein tau): Behavioral variant of frontotemporal dementia (ORPHA:275864, frequent)
- TMEM106B (transmembrane protein 106B): Behavioral variant of frontotemporal dementia (ORPHA:275864, frequent)
- HTR2A (5-hydroxytryptamine receptor 2A): obsessive-compulsive disorder (OMIM:164230)
- VCP (valosin containing protein): Behavioral variant of frontotemporal dementia (ORPHA:275864, frequent)
- CHMP2B (charged multivesicular body protein 2B): Behavioral variant of frontotemporal dementia (ORPHA:275864, frequent)
- PSEN1 (presenilin 1): Behavioral variant of frontotemporal dementia (ORPHA:275864, frequent)
- SQSTM1 (sequestosome 1): Behavioral variant of frontotemporal dementia (ORPHA:275864, frequent)
- GRN (granulin precursor): Behavioral variant of frontotemporal dementia (ORPHA:275864, frequent)
- SLC6A4 (solute carrier family 6 member 4): obsessive-compulsive disorder (OMIM:164230)
